GTEx Liver 20-29 vs 30-39
Homo sapiens, Enrichr library GTEx Aging Signatures 2021

Set type: genes differentially expressed between older and younger samples
Resource: https://gtexportal.org/

Up-regulated or higher (250):
A4GNT ACNATP ACOT12 ACSM2A ACSM2B ADGRF1 ADGRG7 ADH1B ADRA1A AGBL2 AGXT2 ALG1L1P AMY2A ASB4 ASNSP3 ASPA ATOH7 ATP10B AVPR1A B3GALT2 BCO2 BDH1 C14orf180 C1QTNF9 C9orf153
CALN1 CAPN12 CASR CCDC141 CCDC196 CEACAM22P CELA2A CELA3A CELA3B CES5A CFAP74 CFHR1 CFHR3 CFHR4 CGA CIMIP2A CLPS CLVS1 COX4I2 CPA1 CPA2 CTNNA3 CTRB1 CTRB2 CYP27C1
CYP3A43 CYP4Z1 CYP7A1 DEFA5 DEPDC1 DRD1 EIF1AY EPHA10 ERN2 ESR1 EVPLL F11-AS1 FADS6 FAM181B FAM238C FAM245A FAM99A FAM99B FBXO43 FBXW11P1 FLJ12825 FOXN4 FSD1 GABRG1 GABRP
GAS2L1P2 GBP7 GH1 GKN1 GLYAT GLYATL1 GP2 GPHA2 GPR174 GPR20 GPX2 GRIK3 GRIP2 GSTA2 GSTM1 HAO2 HAPLN4 HAR1B HHLA2 HMGB1P43 HNF4A-AS1 IAPP INS ITGB8-AS1 KCNA5
KCNJ16 KDM5D KDM8 KIRREL3 KNDC1 LBX2 LGSN LINC00487 LINC00661 LINC00870 LINC00885 LINC01093 LINC01484 LINC01612 LINC01942 LINC01978 LINC02027 LINC02266 LINC02275 LINC02367 LINC02405 LINC02499 LIPF LOC100128310 LOC100128317
LOC100130587 LOC100131939 LOC100422024 LOC101927745 LOC101928565 LOC101928622 LOC101929420 LOC105371485 LOC105377267 LOC107985579 LOC158434 LOC284788 LRCOL1 LRRC19 LRRC36 LRRTM1 LRRTM4 MAB21L4 MGC27382 MIOX MIR4500HG MLIP MMP23A MOGAT2 MOGAT3
MS4A2 MS4A8 MUC5B MUC7 MYO5BP2 NHERF4 NLGN4Y OCA2 P2RX3 PAPPA2 PBK PCDH9-AS2 PGA3 PGC PIP PITPNM2-AS1 PLA2G1B PLAAT2 PNLIP PNLIPRP1 PNLIPRP2 POU6F2 PRAMEF10 PRL PRSS1
PRSS2 PURPL RAD51AP2 RBPJL RDH16 RDM1 REG1B RERGL RET RFPL1 RFPL4A RGPD1 RLBP1 RNU1-47P RNU1-70P RPL31P55 RPL7AP47 RPLP1P9 RSPO1 RSPO4 RTP3 SAA2 SAMM50P1 SCGB3A1 SEC14L3
SERTM2 SH2D6 SKIDA1 SLC14A2 SLC22A12 SLC22A7 SLC22A9 SLC34A1 SLC38A11 SLC5A12 SLC6A13 SLC6A19 SLCO1A2 SLITRK2 SLITRK6 SMPD3 SMUG1P1 SNAP25-AS1 SORCS1 SPATA21 STEAP2-AS1 STPG3-AS1 SULT2A1 SUSD4 TAT-AS1
TENM2 TERLR1 TEX26 TFF1 TFF2 TMC3 TMEM105 TPRG1 TSHB TTBK1 TTTY14 TXLNGY UGT2A1 UGT2A3P7 UGT2B17 USH2A USP50 UTY VIPR1 VN1R51P WWP1-AS1 XKR4 ZIC1 ZIC4 ZNF648

Down-regulated or lower (250):
ABCC13, ACBD7, ACKR1, ACTBL2, ADAMTS3, ADAMTS9-AS1, ADGRG3, ADIPOQ, AKAP12, ALOXE3, ANKRD1, ANKRD33, APCDD1L-DT, AQP7P2, ARC, AREG, ARG2, ARL14, ASB5, ATP6V0D2, AZU1, BEX2, BPIFC, C11orf91, C3orf52,
CACNA1E, CALCA, CARTPT, CASP14, CCK, CCL11, CCL2, CCL20, CCL22, CCL26, CCL7, CCN4, CCNI2, CCNYL6, CD177, CD300E, CDH3, CHST6, CILP2, CKM, CLDN19, CLDN6, CLEC17A, CLEC4D, CNGB1,
COXFA4L3, CREG2, CRYBA4, CSF3, CXCL8, CYTOR, DDN, DEFA3, DHRS9, DIO3, DKK1, DMBT1, DMBX1, DNER, DUSP13B, DUSP5, ECEL1, EEF1A2, EIF4A1P7, EML5, EPHB2, ERFE, ERVMER34-1, EVA1A-AS, FAM106A,
FGF19, FOSL1, FOXI2, GFPT2, GPR3, GPRC5A, HAS2, HCG20, HERC2P5, HES2, HPDL, HS3ST6, HSPA6, IFIT1B, IL10, IL11, IL31RA, IL33R, IL4I1, IL6, IRF4, ITGA2, ITGB3, KCNK13, KCNN1,
KISS1R, KLHDC7B, KLHL40, KRT16P6, KRT18P1, KRT23, KRT80, KRT8P10, KRT8P11, KRT8P36, LAMC2, LCN2, LEFTY2, LIF, LIF-AS2, LILRA4, LINC00239, LINC00520, LINC00628, LINC01235, LINC01303, LINC01433, LINC01511, LINC01587, LINC02560,
LINC02731, LINC03040, LOC100128059, LOC100506178, LOC101928093, LOC101928855, LOC101929457, LOC105369391, LOC105370027, LOC105373347, LOC286059, LOC400627, LOC644135, LORICRIN, LUCAT1, LY6G6C, LYPD1, MAFA, MAFA-AS1, MDFI, MEIOB, MGC12916, MIR223HG, MIR4435-2HG, MMP1,
MMP10, MMP3, MMP8, MMP9, MPO, MUC13, MUCL1, MYBPHL, MYL1, MYL7, NEFM, NHLH1, NKX2-3, NKX2-8, NPFFR1, NPPB, NPTX2, NRIP3, NXPH4, OSR1, OXT, PAEP, PFKP, PHLDA2, PI15,
PIK3CD-AS1, PLA2G4D, PLA2G4E, PMAIP1, PNPLA1, PNPLA5, PRG3, PRKG2, PRSS56, PTX3, RAB33A, RAB3B, RAET1G, RETN, RN7SL650P, RN7SL81P, RNASE3, RPL13AP6, RPL21P10, RPLP0P3, RPS14P1, RRAD, S100P, SBK3, SERPINB2,
SFN, SH2D5, SIGLEC12, SLC11A1, SLC15A5, SLC30A3, SLC6A3, SLC7A1, SLC7A11-AS1, SLC7A5P1, SLCO5A1, SMN2, SMOX, SOX4, SPHK1, SPOCD1, STAC2, STC2, STEAP1B, STRIP2, TCEAL6, TEAD4, TEX19, TFPI2, TMEM233,
TMEM52B, TNC, TNFRSF12A, TNIP3, TNNT1, TNS4, TRARG1, TRIM40, TUBB3, TUBB6, ULBP1, VGF, VHLL, VWA8-AS1, WFDC21P, WHSC1L2P, WNT9A, WNT9B, XCR1, XIRP1, XIST, XPNPEP2, YAP1P1, ZNF469, ZPBP2
